Gene list: Hemochromatosis type 2
Species: Homo sapiens
Database: Enrichr library Rare Diseases AutoRIF Gene Lists
Set type: genes associated with a disease
Resource: https://amp.pharm.mssm.edu/geneshot/

Genes (221):
ABCA1 ABCG1 ABO ACD ACVR1 ACVR2A ACVR2B ADIPOQ AFP AGA AGT AIRE AKR1B1 ALAD ALAS2 ALDH2 ANG ANKAR APOE APP ATP7B BAD BCS1L BDH2 BMP1
BMP2 BMP4 BMP5 BMP6 BMP7 BMPR1A BMPR2 BTF3 C1R C1S C2 CA2 CACNA1D CAD CASP3 CAV1 CBLIF CCL4 CCR5 CD14 CD19 CD4 CD46 CD63 CDA
CDAN1 CFTR CIC COL1A1 COL3A1 COL5A2 COMT CPO CRP CTNS CYBRD1 CYP1A1 CYP1A2 CYP2E1 DAO DCC EFS ELMO1 EMB EPO EPOR ERBB2 F2 FAP FBN1
FER FGFR4 FOXQ1 FTH1 FTL FURIN FXN GAA GAN GAPDH GDA GDF15 GDF2 GLA GLI1 GLS GPI GSK3B GSTM1 GSTP1 GSTT1 GULP1 HAMP HBA1 HCCS
HEBP1 HEPH HFE HIBCH HIF1A HJV HK2 HLA-A HLA-B HLA-DQB1 HLA-DRB1 HLA-H HMOX1 HP IAPP ICAM1 ID1 IGF2R INPP1 INSC ITCH KAT2A KLRD1 KRT8 LCN2
LCT LDLR LOX M6PR MBD5 MECP2 MED1 MEN1 MFSD6 MMP9 MMUT MPG MPO MSTN MTHFR MYC NAB1 NFE2L2 NODAL NOS2 NPC1 NPC1L1 ORMDL1 OSGEPL1 PAH
PAM PANK2 PCSK7 PDGFRB PDK4 PIGA PIP PMS1 PNPLA3 POLE PRNP PROCR PTH RAG2 RAMP2 RAN RELA REN RET RGMA RGMB RO60 RPE RPL13A RUNX2
S1PR1 SEC23B SERPINA1 SGPL1 SLC11A2 SLC12A3 SLC39A1 SLC39A14 SLC40A1 SLC46A1 SLC7A11 SMAD1 SMAD2 SMAD4 SMAD5 SMAD9 SOD1 SPHK1 SPHK2 SPINK1 SPNS2 SRI ST14 STAT1 STAT4
TERF2 TF TFR2 TFRC TG TGFB1 TGFBR1 TGFBR2 TIMP1 TIMP3 TMPRSS6 TNF TRIM38 TYR UBE2D1 UROD USF2 VDR VEGFA WNT5A XBP1
